Organism: Mus musculus
Source: miEAA, miRTarBase mature

microRNAs (1):
- mmu-miR-124-3p

microRNA set: Tpm4
